# CHD8

Organism: Homo sapiens
Source: Harmonizome dataset Pathway Commons Protein-Protein Interactions
Set type: interacting protein
Association: protein-protein associations from low-throughput or high-throughput protein-protein interaction data
Measurement: association by data aggregation

chromodomain helicase DNA binding protein 8. This gene encodes a DNA helicase that functions as a transcription repressor by remodeling chromatin structure. It binds beta-catenin and negatively regulates Wnt signaling pathway, which plays a pivotal role in vertebrate early development and morphogenesis. Mice lacking this gene exhibit early embryonic death. Alternatively spliced transcript variants encoding different isoforms have been found for this gene. [provided by RefSeq, May 2010] (NCBI Entrez Gene Database, 57680)

Genes (815):
ABCF1, ABCF3, ACIN1, ACTB, ACTL6A, ACTR1A, ACTR2, ADARB2, ADNP, AFG2A, AFG2B, AHNAK, AKAP8, ALDH18A1, ALPP, ANAPC1, ANAPC2, ANAPC7, ANLN, ANXA11, ANXA7, AP1B1, AP3B1, APBB1IP, API5,
AQR, AR, ARAP1, ARCN1, ARF4, ARF5, ARFGEF2, ARFIP1, ARGLU1, ARHGEF1, ARHGEF2, ARHGEF7, ARID1A, ARID1B, ARID5B, ASCC3, ASH2L, ATM, ATR, ATRX, ATXN2, ATXN2L, AURKA, AURKB, BABAM1,
BACC1, BAZ1A, BCAS2, BCKDK, BCL7C, BCLAF1, BEND3, BID, BLM, BRD2, BRD4, BRD7, BRD8, BRIX1, BTAF1, BUB1, BUB1B, BUB3, BZW1, BZW2, C1orf116, CAND1, CAPG, CAPZA1, CARD10,
CASR, CCNB1, CCNT1, CCT2, CCT3, CCT4, CCT5, CCT6A, CCT7, CCT8, CDC16, CDC20, CDC23, CDC27, CDC5L, CDC73, CDK1, CDK11A, CDK12, CDK3, CDK9, CDKN2AIP, CENPV, CHD1L, CHD2,
CHD3, CHD4, CHD7, CHEK1, CHERP, CKAP5, CLASP1, CLINT1, CLK3, CLP1, CNOT1, CNOT10, CNOT12, CNOT3, COPA, COPB1, COPB2, COPG1, COPG2, COPS3, COPS5, COPS6, CPNE3, CPSF1, CPSF2,
CPSF3, CPSF4, CPSF7, CREB1, CSE1L, CSK, CSNK1D, CSTF3, CTCF, CTDP1, CTNNA1, CTNNB1, CTNND1, CTTN, CUL1, CWC15, DCAF7, DCTN1, DCTN2, DDB1, DDB2, DDX1, DDX17, DDX19A, DDX19B,
DDX21, DDX23, DDX39A, DDX39B, DDX3X, DDX41, DDX42, DDX46, DDX47, DDX5, DDX6, DEPDC7, DHX15, DHX30, DHX8, DHX9, DIAPH1, DIAPH3, DIDO1, DMAP1, DNAJA1, DNAJA2, DNAJC13, DNM1L, DNM2,
DOCK1, DOCK2, DOCK5, DOCK8, DOCK9, DPF2, DRG1, DSP, DTYMK, DYNC1H1, DYNC1LI1, DYNC1LI2, DYRK1A, E2F6, EBNA1BP2, ECT2, EDC4, EEF1A1, EEFSEC, EFTUD2, EHD1, EHD4, EHMT1, EIF2B4, EIF2D,
EIF2S1, EIF2S2, EIF2S3, EIF3B, EIF3E, EIF3G, EIF3H, EIF3I, EIF3L, EIF4A1, EIF4A2, EIF4A3, EIF4G2, EIF5B, ELAVL1, ELF2, ELP1, ENAH, EPB41L3, EPB41L5, EPPK1, EPS8L2, ERAL1, ERBIN, ERCC1,
ERCC6L, ETF1, ETV6, EWSR1, EXOC1, EXOC2, EXOC3, EXOC4, EXOC5, EXOC7, EXOSC10, EXOSC6, FAF1, FAM120C, FANCD2, FANCI, FASN, FEN1, FERMT1, FHOD1, FIP1L1, FUBP1, FUS, FYTTD1, G3BP2,
GAPDH, GATAD2A, GATAD2B, GCN1, GEMIN4, GEMIN6, GMPS, GNA14, GNAS, GNB3, GOLGB1, GPS2, GSDME, GSPT1, GTF2I, GTF3C1, GTF3C2, GTF3C3, GTF3C4, GTF3C5, GTPBP1, GTPBP4, GULP1, H2BC21, HAUS7,
HBS1L, HCFC1, HDAC1, HDAC2, HDLBP, HELLS, HELZ, HIC2, HIP1R, HIRA, HLTF, HNRNPA0, HNRNPA1, HNRNPA2B1, HNRNPA3, HNRNPAB, HNRNPC, HNRNPD, HNRNPF, HNRNPH1, HNRNPK, HNRNPM, HNRNPR, HNRNPU, HSP90AA1,
HSP90AB1, HSP90B1, HSPA12A, HSPA1B, HSPA5, HSPA6, HSPA8, HSPB1, HSPD1, HTATSF1, HUWE1, IK, ILF2, ILF3, ILK, INO80B, INO80C, INTS1, INTS12, INTS13, INTS3, INTS6, INTS8, IPO5, IPO7,
IPO9, IQGAP1, IRS1, ITGB4, ITPK1, KANSL1, KAT8, KDM1A, KHDRBS1, KIF11, KIF21A, KIF27, KIF2C, KIF4A, KIFBP, KMT2A, KMT2D, KNL1, KPNA1, KPNA2, KPNB1, KTI12, LAS1L, LDLRAP1, LEMD3,
LENG9, LIMS1, LMNA, LMO7, LRCH1, LRPAP1, LRRC1, LRRC40, LRRC47, LRWD1, LUC7L2, MACF1, MAD1L1, MAGED2, MAGEE2, MAP2K2, MAP2K3, MAP2K4, MAP2K7, MAP7, MAPK1, MARK2, MATR3, MBD3, MCAT,
MCRS1, MDN1, MED12, MED12L, MED16, MED4, MEIS1, MELK, METTL13, MGA, MLH1, MLKL, MORF4L1, MORF4L2, MPP2, MRE11, MSH2, MSH6, MTA2, MTA3, MTREX, MVP, MYBBP1A, MYH9, MYO15B,
NACC1, NAT10, NBN, NCAPD2, NCAPG, NCAPH, NCOR1, NCOR2, NDC80, NELFB, NELFCD, NF1, NFIC, NFKB2, NHERF2, NIBAN2, NIPBL, NOLC1, NONO, NPM1, NR2C2, NR2F2, NR2F6, NRG1, NSF,
NSUN5, NUCLEOLIN, NUDC, NUDT21, NUF2, NUFIP2, NUP107, NUP153, NUP155, NUP37, NUP93, OGDH, OGT, OLA1, OPA1, ORC2, ORC3, OXSR1, PABPC1, PABPN1, PAK1, PAK4, PARP1, PARP12, PARP4,
PARVA, PARVB, PAXIP1, PBRM1, PBXIP1, PCBP1, PCBP2, PCF11, PCNT, PDCD6IP, PDLIM7, PELO, PELP1, PFKM, PFKP, PHF20, PHGDH, PICALM, PIK3R4, PJA1, PKN2, PKP3, PLEC, PLK1, PLRG1,
PML, PNN, POGZ, POLD1, POLE, POLR1C, POLR2A, POLR2E, POLR3D, POLR3E, PPARG, PPFIA1, PPM1D, PPP1CA, PPP1R10, PPP2R1A, PPP2R1B, PRCC, PRKAG1, PRKDC, PRP4K, PRPF19, PRPF3, PRPF31, PRPF40A,
PRPF6, PRPF8, PSMC1, PSMC2, PSMC3, PSMC4, PSMC5, PSMC6, PSMD1, PSMD11, PSMD12, PSMD13, PSMD2, PSMD3, PSPC1, PSTPIP2, PTBP1, PTBP2, PTBP3, PTPN6, PUF60, PUM1, PUM2, PURA, PWP1,
RAB11FIP5, RACGAP1, RAD18, RAD21, RAD50, RAE1, RALY, RANBP2, RANGAP1, RAVER1, RBAK, RBBP4, RBBP5, RBBP7, RBM10, RBM14, RBM15, RBM17, RBM33, RBM39, RBM4, RBM45, RBM7, RBMX, RCHY1,
RCOR1, RFC2, RFC3, RFC4, RFC5, RFX1, RFX5, RIF1, RING1, RIOK1, RLF, RNF130, RNF17, RNF2, RNF32-DT, ROCK2, RPL12, RPL13, RPL19, RPL22, RPL23A, RPL24, RPL3, RPL31, RPL36,
RPL4, RPL7A, RPL8, RPLP0, RPS13, RPS14, RPS18, RPS19, RPS25, RPS3, RPS6KA4, RPS6KB2, RREB1, RSBN1, RTCB, RUVBL1, RUVBL2, RXRB, SACK1G, SART1, SCAF8, SCRIB, SCYL2, SEC23A, SEC23B,
SEC24C, SEC31B, SEH1L, SENP3, SEPTIN7, SEPTIN9, SETX, SF3A1, SF3A2, SF3A3, SF3B1, SF3B2, SF3B3, SF3B4, SFI1, SFPQ, SHC1, SHOC2, SHROOM3, SIK3, SIN3A, SIRT7, SLC25A12, SMAD2, SMAD3,
SMAD4, SMARCA2, SMARCA5, SMARCAD1, SMARCB1, SMARCC1, SMARCC2, SMARCD1, SMARCE1, SMC1A, SMC2, SMC3, SMC4, SMCHD1, SMN2, SMURF2, SNAPC4, SND1, SNRNP200, SNRNP40, SNRNP70, SNRPA, SNRPA1, SNRPB2, SNRPD1,
SNRPD3, SNRPE, SNUPN, SNW1, SNX12, SNX2, SOX2, SPEN, SPTAN1, SPTBN1, SQOR, SQSTM1, SREK1, SRP19, SRP54, SRP68, SRP72, SRRM1, SRRM2, SRSF1, SRSF11, SRSF2, SRSF3, SRSF4, SRSF5,
SRSF6, SRSF7, SSUH2, STAB1, STAG1, STAG2, STAT3, STK24, STOM, SUGT1, SUMO1, SUMO2, SUMO3, SUPT16H, SUPV3L1, SYMPK, SYNCRIP, TAF1, TAF12, TAF15, TAF4, TAF5L, TAF6, TAF7, TAF9,
TANC2, TAOK1, TARDBP, TBL1XR1, TCERG1, TCP1, TERF1, TERF2, TEX10, THAP1, THOC1, THOC2, THRAP3, TIAL1, TLN1, TLN2, TMOD3, TMPO, TNFAIP2, TNPO1, TOP3B, TOX4, TP53, TPR, TPX2,
TRAP1, TRIM21, TRIM28, TRIP12, TRIP13, TRMT1L, TRRAP, TRUB1, TSG101, TSLIG3A, TSR1, TTK, TUBA1C, TUBA3E, TUBA4A, TUBB, TUBB1, TUBB3, TUBB4B, TUBG1, TUBGCP2, TUBGCP3, TUBGCP4, TUFM, TWF1,
U2AF1, U2AF2, U2SURP, UBA5, UBC, UBE2M, UBE2N, UBE2Q1, UBE2S, UBL4A, UBN1, UCHL5, UMPS, UNC45A, UPF1, UPF2, USF1, USO1, USP10, USP24, USP39, USP48, USP7, VASP, VAV2,
VIM, VPS33A, VPS33B, VPS36, VPS51, VRK1, WAPL, WDR18, WDR33, WDR5, WIZ, WRNIP1, WWP2, XPO5, XPO6, XRCC6, XRN2, YBX3, YEATS4, YLPM1, YTHDC2, YTHDF2, YWHAE, YY1, ZBTB7C,
ZC3HC1, ZFYVE9, ZMYND11, ZNF106, ZNF143, ZNF174, ZNF317, ZNF326, ZNF362, ZNF462, ZNF592, ZNF638, ZNF687, ZNF768, ZSCAN12

Link: http://www.ncbi.nlm.nih.gov/gene/57680
